Organism: Homo sapiens
Source: Human Phenotype Ontology gene annotations

Genes with this phenotype in their diseases (4):
- ADAM17 (ADAM metallopeptidase domain 17): Neonatal erythroderma-autoinflammation-inflammatory bowel disease syndrome (ORPHA:294023, frequent)
- COL7A1 (collagen type VII alpha 1 chain): Autosomal recessive generalized dystrophic epidermolysis bullosa, severe form (ORPHA:79408, occasional); Autosomal recessive generalized dystrophic epidermolysis bullosa, intermediate form (ORPHA:89842, occasional)
- CYBC1 (cytochrome b-245 chaperone 1): granulomatous disease, chronic, autosomal recessive, 5 (OMIM:618935, 2/8)
- MMP1 (matrix metallopeptidase 1): Autosomal recessive generalized dystrophic epidermolysis bullosa, severe form (ORPHA:79408, occasional)

Phenotype: Anal fissure
A small tear in the thin, moist tissue (mucosa) that lines the anus. It appears as a crack or slit in the mucous membrane of the anus.
Identifier: HP:0012390
Parent terms: is a Abnormal anus morphology
